Gene set: heterochromatin organization involved in chromatin silencing (GO:0070868)
Species: Saccharomyces cerevisiae
Database: YeastEnrichr library GO Biological Process 2018
Set type: genes annotated to a Gene Ontology biological process

Genes (11):
RTT106, DPB4, POL2, GIC1, ISW1, NUP170, DLS1, DPB3, SGF29, FUN30, DPB2
